microRNA set: negative regulation of T-helper 17 cell differentiation (GO:2000320)
Species: Mus musculus
Database: miEAA, GO Annotations indirect mature

microRNAs (41):
mmu-miR-466f-3p, mmu-miR-675-3p, mmu-miR-3065-5p, mmu-miR-15a-5p, mmu-miR-122-5p, mmu-miR-210-3p, mmu-miR-29a-3p, mmu-miR-434-3p, mmu-miR-7b-5p, mmu-miR-471-3p, mmu-miR-467f, mmu-miR-3108-5p, mmu-miR-30e-5p, mmu-miR-743a-3p, mmu-miR-324-3p, mmu-miR-3097-3p, mmu-miR-29b-3p, mmu-miR-329-3p, mmu-miR-297b-5p, mmu-miR-297a-5p, mmu-miR-1192, mmu-miR-297c-5p, mmu-miR-488-3p, mmu-miR-27a-5p, mmu-miR-466i-3p,
mmu-miR-466q, mmu-miR-495-3p, mmu-miR-669f-3p, mmu-miR-21a-5p, mmu-miR-5119, mmu-miR-126a-5p, mmu-miR-1264-3p, mmu-miR-323-3p, mmu-miR-146a-5p, mmu-miR-717, mmu-miR-743b-3p, mmu-miR-421-3p, mmu-miR-1933-3p, mmu-miR-149-5p, mmu-miR-877-3p, mmu-miR-362-3p
